Organism: Caenorhabditis elegans
Source: Gene Ontology annotations
Aspect: biological process
Evidence codes: IBA biological aspect of ancestor

Genes annotated directly (1):
- pik-1 (Pelle-like serine/threonine-protein kinase pik-1): involved in, IBA

GO term: Toll signaling pathway
The series of molecular signals initiated by an extracellular ligand binding to the receptor Toll on the surface of a target cell, and ending with the regulation of a downstream cellular process, e.g. transcription.
Identifier: GO:0008063
Synonyms: Tl signaling pathway; Tl signalling pathway; Toll signalling pathway
Parent terms: is a cell surface receptor signaling pathway
